GO term: neutral L-amino acid transmembrane transporter activity
Species: Gallus gallus
Database: Gene Ontology annotations
Description: Enables the transfer of neutral L-amino acids from one side of a membrane to the other. Neutral amino acids have side chains with no charge at pH 7.3.
Identifier: GO:0015175
Synonyms: neutral amino acid transmembrane transporter activity
Parent terms: is a amino acid transmembrane transporter activity
Child terms with annotated genes: 3-sulfino-L-alanine: proton, glutamate antiporter activity (1); beta-alanine transmembrane transporter activity (2); neutral L-amino acid:sodium symporter activity (4); L-asparagine transmembrane transporter activity (1); L-glutamine transmembrane transporter activity (3); glycine transmembrane transporter activity (4); L-isoleucine transmembrane transporter activity (1); L-leucine transmembrane transporter activity (3); L-proline transmembrane transporter activity (3); L-threonine transmembrane transporter activity (1); alanine transmembrane transporter activity (6); L-cysteine transmembrane transporter activity (3); neutral L-amino acid:sodium:chloride symporter activity (1); broad specificity neutral L-amino acid:basic L-amino acid antiporter activity (1)
Aspect: molecular function
Evidence codes: IBA biological aspect of ancestor; IEA electronic annotation; ISS sequence or structural similarity

Genes annotated directly (4):
- SLC6A18 (solute carrier family 6 member 18): enables, IEA
- SLC6A20 (solute carrier family 6 member 20): enables, IEA
- SLC38A2 (solute carrier family 38 member 2): enables, ISS
- SLC1A4 (solute carrier family 1 member 4): enables, IEA

Genes annotated directly: enables, IBA (5):
- LOC428322 (excitatory amino acid transporter 5-like)
- SLC1A2 (solute carrier family 1 member 2)
- SLC1A3 (solute carrier family 1 member 3)
- SLC1A7 (solute carrier family 1 member 7)
- SLC43A2 (solute carrier family 43 member 2)

Genes annotated directly: enables, IBA; IEA (4):
SLC6A19, SLC7A5, SLC7A9, SLC7A10

Further genes annotated to more specific terms (14):
- MFSD12 (major facilitator superfamily domain containing 12)
- SLC1A1 (solute carrier family 1 member 1)
- SLC25A12 (solute carrier family 25 member 12)
- SLC25A38 (solute carrier family 25 member 38)
- SLC32A1 (solute carrier family 32 member 1)
- SLC36A4 (solute carrier family 36 member 4)
- SLC38A1 (solute carrier family 38 member 1)
- SLC38A4 (solute carrier family 38 member 4)
- SLC38A6 (solute carrier family 38 member 6)
- SLC6A14 (solute carrier family 6 member 14)
- SLC6A15 (solute carrier family 6 member 15)
- SLC6A6 (solute carrier family 6 member 6)
- SLC6A9 (solute carrier family 6 member 9)
- SLC7A4 (solute carrier family 7 member 4)
